# MP_ABNORMAL_LY6C_POSITIVE_MATURE_NK_CELL_NUMBER

Organism: Mus musculus
Source: MSigDB 2026.2.Mm, Mammalian Phenotype Ontology

anomaly in the number of mature NK cells expressing the memory marker Ly6C

Members (13):
Tmprss6, Cluh, Prkab1, Arpc1b, Spink6, Rwdd1, Dph6, Gmds, Bach2, Cog6, Tent5a, Cstb, Sik3

Exact source: MP:0013674
